Organism: Danio rerio
Source: FishEnrichr library GO Molecular Function 2018
Set type: genes annotated to a Gene Ontology molecular function

Genes (11):
- nt5c2a (5'-nucleotidase, cytosolic IIa)
- nt5c3a (5'-nucleotidase, cytosolic IIIA)
- nt5dc2 (5'-nucleotidase domain containing 2)
- nt5c1aa (5'-nucleotidase, cytosolic IAa)
- nt5c1ab (5'-nucleotidase, cytosolic IAb)
- nt5c1ba (5'-nucleotidase, cytosolic IB a)
- nt5c2b (5'-nucleotidase, cytosolic IIb)
- nt5c1bb (5'-nucleotidase, cytosolic IB b)
- nt5dc1 (5'-nucleotidase domain containing 1)
- nt5c2l1 (5'-nucleotidase, cytosolic II, like 1)
- nt5dc3 (5'-nucleotidase domain containing 3)

Gene set: 5'-nucleotidase activity (GO:0008253)
